# regulation of vascular associated smooth muscle cell migration

Organism: Mus musculus
Source: Gene Ontology annotations
Aspect: biological process
Evidence codes: IEA electronic annotation

Any process that modulates the frequency, rate or extent of vascular associated smooth muscle cell migration.

Genes annotated directly (1):
- Myocd (myocardin): involved in, IEA

Further genes annotated to more specific terms (40):
- Tert (telomerase reverse transcriptase)
- Igfbp5 (insulin-like growth factor binding protein 5)
- Ddr2 (discoidin domain receptor family, member 2)
- Pak1 (p21 (RAC1) activated kinase 1)
- Dock4 (dedicator of cytokinesis 4)
- Gna13 (guanine nucleotide binding protein, alpha 13)
- Nrp1 (neuropilin 1)
- Xbp1 (X-box binding protein 1)
- Pcsk5 (proprotein convertase subtilisin/kexin type 5)
- Agt (angiotensinogen)
- Nfe2l2 (nuclear factor, erythroid derived 2, like 2)
- Mdm2 (MDM2 proto-oncogene)
- Nr4a3 (nuclear receptor subfamily 4, group A, member 3)
- Ager (advanced glycosylation end product-specific receptor)
- Map3k7 (mitogen-activated protein kinase kinase kinase 7)
- Prkg1 (protein kinase, cGMP-dependent, type I)
- Tpm1 (tropomyosin 1, alpha)
- Dock7 (dedicator of cytokinesis 7)
- Adipoq (adiponectin, C1Q and collagen domain containing)
- Drd4 (dopamine receptor D4)
- Fat1 (FAT atypical cadherin 1)
- Ssh1 (slingshot protein phosphatase 1)
- Kcnn4 (potassium intermediate/small conductance calcium-activated channel, subfamily N, member 4)
- Atp7a (ATPase, copper transporting, alpha polypeptide)
- Rhoa (ras homolog family member A)
- Gna12 (guanine nucleotide binding protein, alpha 12)
- Myh9 (myosin, heavy polypeptide 9, non-muscle)
- Iqgap1 (IQ motif containing GTPase activating protein 1)
- Fgf9 (fibroblast growth factor 9)
- Myo5a (myosin VA)
- Smo (smoothened, frizzled class receptor)
- Lrp1 (low density lipoprotein receptor-related protein 1)
- Mef2c (myocyte enhancer factor 2C)
- Tlr2 (toll-like receptor 2)
- Nox1 (NADPH oxidase 1)
- Ptpn1 (protein tyrosine phosphatase, non-receptor type 1)
- Dock5 (dedicator of cytokinesis 5)
- Pdgfb (platelet derived growth factor subunit B)
- Adamts1 (ADAM metallopeptidase with thrombospondin type 1 motif 1)
- Tafa5 (TAFA chemokine like family member 5)

Identifier: GO:1904752
Synonyms: regulation of vascular smooth muscle cell migration
Parent terms: is a regulation of smooth muscle cell migration
Regulates: regulates vascular associated smooth muscle cell migration
Child terms with annotated genes: negative regulation of vascular associated smooth muscle cell migration (13); positive regulation of vascular associated smooth muscle cell migration (29)
